Term: phosphoglycerate kinase 1 deficiency
Species: Homo sapiens
Database: DISEASES (Jensen lab), knowledge channel; confidence from 1 to 5
Description: A glucose metabolism disease characterized by impaired ability to break down glucose resulting in the variable presentation of hemolytic anemia, myopathy, and neurologic anomalies that has material basis in hemizygous or homozygous mutation in the PGK1 gene on chromosome Xq21.1.
Identifier: DOID:0111933
Synonyms: glycogenosis due to phosphoglycerate kinase 1 deficiency; glycogen storage disease due to phosphoglycerate kinase 1 deficiency; GSD due to phosphoglycerate kinase 1 deficiency; PGK1 deficiency; PGK deficiency; phosphoglycerate kinase 1 deficiency with levo-dopa-responsive parkinsonism
Parent terms: is a X-linked recessive disease; is a glucose metabolism disease

Genes annotated directly (1):
- PGK1 (phosphoglycerate kinase 1): confidence 5, MedlinePlus
